Relations of Homo sapiens DCAF11 in MSigDB transcription factor motif sets, through Pathway Commons

DCAF11 has its expression controlled by E4F1; FOXF2; FOXO4; GATA1; GATA3; GFI1; MAX; MAZ; MECOM; MYC; PAX3; PCBP1; TFAP4.